Organism: Homo sapiens
Source: Rat Genome Database Pathway Ontology annotations
Evidence codes: ISO sequence orthology; TAS traceable author statement

Genes annotated directly (37):
- CAVIN1 (caveolae associated protein 1): ISO PMID:23092677
- CDC73 (cell division cycle 73): TAS PMID:20060942
- CREBBP (CREB binding lysine acetyltransferase): TAS PMID:24022641
- CTR9 (CTR9 component of Paf1/RNA polymerase II complex): TAS PMID:20060942
- LEO1 (LEO1 component of Paf1/RNA polymerase II complex): TAS PMID:20060942
- NUCLEOLIN (nucleolin multifunctional protein): TAS PMID:21893173; TAS PMID:25225127
- PAF1 (PAF1 component of Paf1/RNA polymerase II complex): TAS PMID:20060942
- POLR1A (RNA polymerase I subunit A): TAS PMID:21893173; TAS PMID:22365827
- POLR1B (RNA polymerase I subunit B): TAS PMID:21893173; TAS PMID:22365827
- POLR1C (RNA polymerase I and III subunit C): TAS PMID:21893173; TAS PMID:22365827
- POLR1D (RNA polymerase I and III subunit D): TAS PMID:21893173; TAS PMID:22365827
- POLR1E (RNA polymerase I subunit E): TAS PMID:21893173; TAS PMID:22365827
- POLR1F (RNA polymerase I subunit F): TAS PMID:21893173; TAS PMID:22365827
- POLR1G (RNA polymerase I subunit G): TAS PMID:21893173; TAS PMID:22365827
- POLR1H (RNA polymerase I subunit H): TAS PMID:21893173; TAS PMID:22365827
- POLR2E (RNA polymerase II, I and III subunit E): TAS PMID:21893173; TAS PMID:22365827
- POLR2F (RNA polymerase II, I and III subunit F): TAS PMID:21893173; TAS PMID:22365827
- POLR2H (RNA polymerase II, I and III subunit H): TAS PMID:21893173; TAS PMID:22365827
- POLR2K (RNA polymerase II, I and III subunit K): TAS PMID:21893173; TAS PMID:22365827
- POLR2L (RNA polymerase II, I and III subunit L): TAS PMID:21893173; TAS PMID:22365827
- RRN3: TAS PMID:21893173; TAS PMID:22960599
- RTF1 (RTF1 homolog, Paf1/RNA polymerase II complex component): TAS PMID:20060942
- SIRT1 (sirtuin 1): TAS PMID:24022641
- SIRT7 (sirtuin 7): TAS PMID:24022641
- SKIC8 (SKI8 subunit of superkiller complex): TAS PMID:20060942
- SSRP1 (structure specific recognition protein 1): TAS PMID:21454601
- SUPT16H (SPT16 homolog, facilitates chromatin remodeling subunit): TAS PMID:21454601
- SUPT4H1 (SPT4 homolog, DSIF elongation factor subunit): TAS PMID:21893173
- SUPT5H (SPT5 homolog, DSIF elongation factor subunit): TAS PMID:21893173
- TAF12 (TATA-box binding protein associated factor 12): TAS PMID:21893173; TAS PMID:22960599
- TAF1A (TATA-box binding protein associated factor, RNA polymerase I subunit A): TAS PMID:21893173; TAS PMID:22960599
- TAF1B (TATA-box binding protein associated factor, RNA polymerase I subunit B): TAS PMID:21893173; TAS PMID:22960599
- TAF1C (TATA-box binding protein associated factor, RNA polymerase I subunit C): TAS PMID:21893173; TAS PMID:22960599
- TAF1D (TATA-box binding protein associated factor, RNA polymerase I subunit D): TAS PMID:21893173; TAS PMID:22960599
- TBP (TATA-box binding protein): TAS PMID:21893173; TAS PMID:22960599
- TTF1 (transcription termination factor 1): ISO PMID:23092677
- UBTF (upstream binding transcription factor): TAS PMID:21893173; TAS PMID:22960599

Pathway: RNA polymerase I transcription pathway
The series of events governing the synthesis of the large ribosomal RNA (rRNA) precursor in the nucleolus.
Identifier: PW:0000126
Parent terms: is a eukaryotic RNA polymerase transcription pathway
